SOX5 (SRY-box transcription factor 5)
Homo sapiens, ChEA3 tissue library, lung

Content: genes co-expressed with the factor in samples of this tissue

Co-expressed genes (300):
RUNX1T1, ARHGAP28, CSRNP3, ROBO2, ADGRL3, TET1, FREM2, PTPRD, ZNF608, PIEZO2, ANK2, CNTN3, FOXP2, FREM1, FAT4, ZNF423, NREP, EGFEM1P, SMAD9, PRICKLE2, TCF4, ZNF532, WNK3, SEMA6D, GUCY1A2,
PTPRG, NLGN1, DOK6, KALRN, LAMA4, LARGE1, PEG3, HECTD2, PRKG1, PRDM6, ADGRB3, APCDD1, RBMS3, ZNF334, RSPO2, COL24A1, B3GALT2, SLC1A2, TBX5, NAALAD2, AFF3, KAT6B, RBFOX2, LAMA2, MEOX2,
STAB2, FARP1, VCAN, HYDIN2, TGFB3, LIFR, TET2, APC, SLC4A4, TFDP2, DMD, PRSS35, KIAA1614, BMPR1A, COL21A1, PYGO1, ADCY8, RFTN2, ZNF462, SH3PXD2A, WNT2, SULT1E1, TNFRSF19, PLEKHH2, APPBP2,
MIB1, DISC1, KCTD16, LRCH2, ZNF154, LSAMP, NPHP3, PGR, SLC8A1, ZNF264, PBRM1, TTC3, PDZRN3, GAB1, ZNF711, ROBO1, DPY19L3, TMEM132C, FBXL7, REV3L, EVI5, ZNF662, HMCN1, PLPPR4, SNCAIP,
WDFY3, TCF21, ZNF516, CTTNBP2, DENND2A, PGAP1, MBD5, MPDZ, SETBP1, DACH1, DDR2, SBF2, UNC5C, ZNF135, KIDINS220, FRY, MYLK, ZNF197, DOP1A, BAZ2B, SEMA6A, TTC28, ARMCX4, CACNA1C, HFM1,
PARD3B, DACT1, NYNRIN, SMAD5, TP53BP1, ZMYM4, APBA1, DCC, ROR2, NKD1, NUDT4, MAML2, PBX1, PLEKHA5, RUFY3, CACHD1, PABPC5, ZNF621, GLI3, PIK3C3, TRIM71, ARHGAP20, MEIS1, CCDC8, TCF12,
BMPR2, ZEB2, SCN7A, RASL11B, WDR19, ZKSCAN1, SLFN12, FGD4, MECOM, PTCH1, RBM5, COL14A1, ZNF106, PDGFRA, AGO3, CC2D2A, NUDT3, PLAGL1, SMARCA5, UBN2, ADGRL2, ACSS3, CDO1, GSTM2, MMP16,
ZNF445, ZNF528, TSHZ3, PEAK1, CLASP2, PIK3R3, KLHL3, DCHS1, MCC, ITGA9, COL3A1, LRCH3, ZCCHC24, AGBL1, SALL2, COLEC12, ABCA6, ZNF354C, SOX11, ZFPM2, TAOK1, TULP4, NID1, SESN3, NHSL1,
RNF150, GARNL3, IRAK1BP1, SSTR2, SOX6, C14orf132, HBG2, CHST2, ZBTB37, PLP1, LRIG2, IGSF10, CLASP1, SMAD4, FER, KANSL1L, EDNRA, PCDHGB7, WDR7, PTPRQ, STARD13, SGCD, CRYBG3, UNC13C, TMOD2,
ANKRD50, SPATA6, ASPA, STOX2, ASXL3, CECR2, TNKS, PCDH18, FAT3, PLXDC2, PHACTR2, CHN1, ARHGEF12, IRGQ, FBN1, STARD9, TLN2, TTC6, TSHZ2, BLTP1, ZNF280D, ZNF300P1, ANKRD17, SHISA6, MAPK10,
ABI2, KCNT2, NFIB, FGFR2, GTF2IRD2B, SCN2A, HCFC2, CALHM5, GPATCH2L, PALM2AKAP2, ZKSCAN7, EFS, FAM184A, ARID1B, SUGT1, ITGA8, VSTM4, FGF10, KCTD12, ZNF704, ZSCAN23, RP11-248C1.3, DTNA, PTH1R, PREX2,
NDN, FRMPD4, DPYSL2, PCDHGA9, CCDC180, DTWD1, TUT4, PRDX3P4, GPR161, SDK1, CHD9, POPDC1, ZYG11B, SECISBP2L, DOCK7, TANC1, FOXN3, LRRC17, PDE5A, ABRAXAS1, USP46, FMNL3, ZNF663P, MACF1, SPECC1L
